Phenotype: metathoracic femoral chordotonal organ
Species: Drosophila melanogaster
Database: FlyBase phenotype annotations (phenotypic class, or the anatomical structure affected)
Description: Chordotonal organ of the adult metathoracic femur. There are three chordotonal organs, located in the ventral chamber near the longitudinal septum. There is on large group, on the ventrolateral side, and two smaller ones in the center of the femur.
Identifier: FBbt:00004438
Parent terms: is a femoral chordotonal organ; part of metathoracic femur

Genes whose perturbation gives this phenotype (2):
- ctp (cut up): ctp<e73> PMID:10208745
- DCTN1-p150 (Dynactin 1, p150 subunit): DCTN1-p150<Gl-1> PMID:10208745
